# Schimke immunoosseous dysplasia

Organism: Homo sapiens
Source: DisGeNET, all sources
Class: Congenital Abnormality

Score 0.3 or more (1):
- SMARCAL1 (SNF2 related chromatin remodeling annealing helicase 1)

Score below 0.1, mostly text-mined (20):
- SMARCA2 (SWI/SNF related BAF chromatin remodeling complex subunit ATPase 2)
- SMARCA4 (SWI/SNF related BAF chromatin remodeling complex subunit ATPase 4)
- ELN (elastin)
- PTN (pleiotrophin)
- ANGPTL2 (angiopoietin like 2)
- ANGPTL4 (angiopoietin like 4)
- AKR1B10 (aldo-keto reductase family 1 member B10)
- PANK2 (pantothenate kinase 2)
- ANKS4B (ankyrin repeat and sterile alpha motif domain containing 4B)
- GM2A (ganglioside GM2 activator)
- HEXB (hexosaminidase subunit beta)
- IL7 (interleukin 7)
- IL7R (interleukin 7 receptor)
- MPL (MPL proto-oncogene, thrombopoietin receptor)
- NOTCH1 (notch receptor 1)
- SMARCA1 (SNF2 related chromatin remodeling ATPase 1)
- CHPT1 (choline phosphotransferase 1)
- DHDDS (dehydrodolichyl diphosphate synthase subunit)
- ZRANB3 (zinc finger RANBP2-type containing 3)
- LINC02605 (long independently transcribed non-coding RNA 2605)

UMLS: C0877024
